Organism: Homo sapiens
Source: Harmonizome dataset ChEA Transcription Factor Targets
Set type: transcription factor
Association: target gene-transcription factor associations from low-throughput or high-throughput transcription factor functional studies
Measurement: association by data aggregation

Genes (1768):
AAGAB, ABCA3, ABCC1, ABCG1, ABHD13, ABHD14B, ABHD15, ABHD17B, ABI2, ABL1, ABLIM2, ABRAXAS2, ACAA1, ACADSB, ACBD3, ACBD4, ACBD5, ACBD6, ACOD1, ACOT4, ACSF3, ACSS2, ACTN1, ACTR3B, ACTR8,
ACVR2A, ACVR2B, ADAM10, ADAMTS10, ADAMTS6, ADAT1, ADAT2, ADCK2, ADCK5, ADCY3, ADD3, ADGRL1, ADH5, ADIPOR1, ADK, ADPGK, ADRM1, AFF1, AGAP1, AGBL3, AGBL5, AGFG1, AGK, AGPAT1, AGPAT5,
AHDC1, AHSA1, AK1, AKAP13, AKAP8L, ALDH9A1, ALG14, ALKBH5, ALKBH7, AMBRA1, ANAPC10, ANKHD1, ANKLE1, ANKLE2, ANKMY2, ANKRA2, ANKRD16, ANKRD40, ANKRD54, ANKRD9, ANKS1A, ANKZF1, ANO6, ANP32A, ANTKMT,
AOX1, AP1G1, AP3B1, AP4M1, AP5B1, AP5Z1, APBB1IP, APOA1, APOBR, APOE, ARHGAP1, ARHGAP30, ARHGEF1, ARHGEF11, ARHGEF2, ARHGEF4, ARID1B, ARID3A, ARID4A, ARID5A, ARL1, ARL15, ARL4D, ARL6IP5, ARL8A,
ARL8B, ARNT, ARPC2, ARPC5, ARPP19, ARRB2, ARSG, AS3MT, ASB15, ASCC2, ASCC3, ASF1B, ASIC4, ASPNAT, ATAD2B, ATAT1, ATG101, ATG4B, ATG4C, ATG9A, ATIC, ATL1, ATP10A, ATP13A2, ATP2A3,
ATP5F1D, ATP6V0A1, ATP6V1B2, ATP6V1C1, ATP6V1G2, ATPAF1, ATRAID, ATRIP, ATXN2, AURKAIP1, AXIN1, AZI2, B3GAT2, B3GNT1, B3GNT9, B4GALNT1, B4GALT3, B4GALT7, BABAM2, BAG6, BAHCC1, BAIAP2, BAMBI, BANP, BAP1,
BBC3, BBS10, BCAR3, BCL10, BCL2L11, BCL7B, BCS1L, BEND3, BHLHE40, BICD1, BIRC5, BIRC6, BIVM, BLTP3B, BMPR2, BOLA3, BORCS5, BPHL, BPNT1, BRCA2, BRD9, BRPF3, BTBD19, C12orf60, C16orf54,
C1orf35, C1orf52, C1QTNF3, C2orf69, C4orf33, C6orf120, C6orf47, C8orf33, C9orf43, C9orf50, CAB39, CALHM2, CALM1, CALR, CALU, CAMK2G, CAMKK1, CAMKK2, CAMKMT, CAMLG, CAMTA1, CAPG, CAPN10, CAPZB, CARM1,
CASD1, CASP3, CASP7, CASP8, CASP9, CASTOR1, CATSPERD, CBFB, CBX3, CBX8, CC2D1B, CCDC126, CCDC134, CCDC138, CCDC142, CCDC159, CCDC18, CCDC59, CCDC6, CCDC71L, CCDC78, CCDC88A, CCHCR1, CCND3, CCNG2,
CCNJL, CCNT2, CCPG1, CCR10, CCR2, CCT7, CD101, CD164, CD244, CD274, CD320, CD3E, CD48, CD81, CDC16, CDC25A, CDC37, CDC7, CDCA3, CDCA7, CDHR4, CDIPT, CDK19, CDK6, CDKN1A,
CDT1, CEBPA, CEBPD, CELF1, CELF6, CELSR3, CENPL, CEP250, CEP55, CEP95, CERCAM, CERS2, CERS4, CFAP206, CFAP58, CFAP70, CFL1, CFLAR, CHAMP1, CHCHD1, CHCT1, CHD9, CHMP6, CHORDC1, CHP1,
CHRAC1, CHST12, CHST8, CIAO3, CIC, CIPC, CISH, CITED2, CKS2, CLASP1, CLCN2, CLCN7, CLEC4D, CLEC5A, CLHC1, CLIC1, CLK2, CLK4, CLN5, CLPTM1L, CLUH, CLVS1, CLYBL, CMPK2, CMTM3,
CMTR1, CNNM2, CNOT11, CNRIP1, CNST, CNTNAP1, COA8, COG2, COL11A2, COLGALT2, COPA, COPS7B, COPS8, COQ10B, COX14, COX20, COX5A, COX5B, CPT1C, CRB3, CRCP, CREB1, CREB3, CREG1, CRIM1,
CRTC2, CRYZ, CRYZL1, CSDE1, CSPP1, CSRP1, CSTF2T, CSTF3, CTBS, CTC1, CTCF, CTDSP1, CTDSPL2, CTNNA1, CTNNB1, CTR9, CTSA, CTSE, CTTNBP2NL, CTU2, CTXN1, CUEDC2, CUL2, CUL4A, CUL7,
CUTC, CUX1, CWC15, CXXC5, CYB5B, CYB5R1, CYP20A1, CYP2W1, CYP46A1, DAPK1, DAZAP2, DBNL, DBT, DCAF10, DCAF13, DCAF8, DCP1A, DCP2, DCTD, DCTN5, DDAH2, DDIT4, DDOST, DDX11, DDX31,
DDX5, DDX51, DDX55, DDX59, DEDD, DEF6, DEF8, DENND1B, DENND3, DENND4B, DENND6A, DEPDC1B, DGKD, DGLUCY, DHRS13, DHRS3, DHX16, DHX8, DIMT1, DLGAP4, DLK2, DLST, DMRTA2, DMWD, DNA2,
DNAAF1, DNAAF10, DNAAF5, DNAJA1, DNAJB12, DNAJB2, DNAJB6, DNAJC11, DNAJC30, DNM3OS, DNMT3B, DNTT, DNTTIP1, DNTTIP2, DOCK3, DOCK4, DOCK8, DOHH, DOP1A, DPCD, DPM1, DPP8, DRC3, DRC8, DRG2,
DROSHA, DSTYK, DTWD1, DTX4, DUS2, DUS3L, DUSP2, DUSP4, DUSP6, DUSP7, DUT, DVL1, DYNLT1, DYNLT2B, E2F5, EAF1, EBI3, ECHDC1, ECI1, EEA1, EEF1D, EEF2K, EEIG1, EFCAB7, EFL1,
EFNA1, EGFL7, EGR1, EHD2, EID1, EIF1B, EIF2B3, EIF2B5, EIF4A2, EIF4E2, EIF4EBP1, EIF5B, ELF1, ELK1, ELK4, ELMO1, ELOVL5, ELOVL7, ELP2, ELP6, EML4, EMP1, ENC1, ENDOV, ENO3,
ENTPD6, ENTPD7, EP300, EPB41L4A, EPM2AIP1, EPRS1, ERCC1, ERCC4, ERCC5, ERLIN2, ESRRG, ESYT2, ETNK1, EXOC6, EXOSC7, EXTL2, EZH1, F10, F2RL3, FAF1, FAF2, FAHD1, FAIM, FAM117B, FAM120B,
FAM133B, FAM149B1, FAM171B, FAM174A, FAM181B, FAM185A, FAM76B, FANCL, FANCM, FASTKD3, FBXL14, FBXL15, FBXO10, FBXO21, FBXO22, FBXO34, FBXO36, FBXO43, FCHSD2, FEM1A, FER, FFAR1, FHIP2A, FKBP1A, FKBP3,
FLOT1, FMC1, FMN2, FMNL1, FNIP1, FOSL2, FOXB2, FOXC1, FOXJ3, FOXK2, FOXN2, FOXO1, FTH1, FUBP3, FUS, FUT7, FUT8, FYN, FYTTD1, FZD4, FZD7, GADD45G, GALK2, GALNT11, GALR3,
GANAB, GAPDHS, GARS1, GBE1, GCAT, GCC2, GCLC, GCLM, GCNT2, GCNT4, GDAP2, GDF15, GDF9, GDI2, GDPD5, GEM, GEMIN6, GET1, GGNBP1, GIGYF2, GIMAP6, GIN1, GINS3, GK5, GLE1,
GLIS2, GLRX5, GLUL, GM2A, GMIP, GMPPA, GNAQ, GNB1, GNGT2, GNL1, GNPAT, GOLGA4, GORASP2, GPATCH2, GPD2, GPR137C, GPR39, GPS2, GPX1, GRK6, GSR, GSTM1, GTF2E2, GTF2H1, GTF2H3,
GTF2H4, GTF2H5, GUF1, GYS1, H1-0, H1-1, H1-2, H1-3, H1-4, H1-5, H1-8, H2AC15, H2AX, H2BP2, H3C6, H4C14, H4C16, HAPSTR1, HARS2, HAUS2, HAVCR2, HCFC1R1, HCST, HDDC2, HDGF,
HEATR6, HES1, HEXIM2, HGFAC, HHEX, HIBCH, HIGD2A, HINT1, HIPK1, HJURP, HLA-A, HLA-DOA, HLA-E, HLTF, HM13, HMG20A, HMGA1, HMGB2, HMGXB4, HNRNPF, HNRNPH1, HNRNPL, HOOK3, HOXA5, HOXD8,
HPCA, HPS4, HPS6, HRH2, HS6ST1, HSF1, HSPA4L, HSPA5, HSPE1, HTR3A, HUWE1, HYDIN, ID1, ID3, IER2, IER3IP1, IFFO2, IFITM3, IFNAR1, IFNGR2, IFRD2, IFT140, IFT20, IFT46, IFT54,
IFT88, IGSF8, IKZF1, IL10, IL17RD, IL2RG, ILK, IMP4, IMPACT, ING1, ING3, ING5, INHA, INKA1, INSIG1, INTS4, INTS5, INTS7, INTS9, IRAK2, IRF1, IRF2, IRF2BP1, ISCU, ISG20L2,
ITCH, ITGAL, ITGB3, ITGB5, ITM2C, ITPKB, ITPR3, ITPRID2, ITSN1, IVNS1ABP, IZUMO1, JAG2, JAK2, JUN, JUND, KAT2B, KAT6A, KAT6B, KATNBL1, KAZALD1, KBTBD4, KBTBD7, KCTD11, KCTD20, KCTD9,
KDM5B, KHDC4, KIF15, KIF1C, KIFAP3, KIFC1, KIFC2, KIN, KIT, KLC4, KLF1, KLHDC10, KLHDC2, KLHL10, KLHL25, KLHL27, KLHL7, KMT2E, KMT5B, KPNA1, KPTN, KRCC1, KRT86, KYAT3, LAG3,
LANCL3, LAPTM4B, LAPTM5, LBH, LBR, LETMD1, LGALS1, LGALS9, LGTN, LHPP, LIN9, LIPT2, LIX1, LMBRD1, LMBRD2, LMF1, LMNB1, LMO2, LOC100129361, LOC101928991, LOC81691, LONP1, LPAR5, LPAR6, LPGAT1,
LRCH3, LRGUK, LRIF1, LRP11, LRP8, LRRC40, LRRC47, LRRC58, LRRC59, LRRC61, LRRC8B, LRRC8D, LRRFIP1, LRRIQ3, LRRK2, LSM2, LST1, LTA, LTA4H, LTB, LY6G6F, LY96, LYAR, LYL1, LYN,
LYPLAL1, LYRM2, LYSET, LYSMD1, LZIC, MAF1, MAFF, MAFG, MALSU1, MALT1, MAN2A1, MAN2C1, MAP1LC3B, MAP1S, MAP2K2, MAP2K7, MAP3K2, MAP3K3, MAP4, MAP4K4, MAPDA, MAPK1, MAPK11, MAPK12, MAPK1IP1L,
MAPKBP1, MAPRE2, MARCKSL1, MARK3, MARS2, MATR3, MBD2, MBLAC2, MC5R, MCL1, MCM3AP, MCOLN1, MCPH1, MDC1, MEAF6, MED23, MED28, MED29, MED4, METTL17, METTL18, METTL21A, METTL23, METTL26, METTL9,
MEX3B, MEX3C, MFSD12, MGAT1, MGAT2, MGAT5, MGST2, MIA2, MICAL1, MIEF2, MIEN1, MIER1, MINPP1, MIPEP, MIR182, MIR191, MIR219A1, MIR338, MIR345, MIR7-2, MIR760, MIR762, MIRLET7I, MKRN2, MKS1,
MLLT10, MLLT11, MMP15, MMP28, MMP9, MNT, MOB1B, MOB4, MOCS1, MOCS3, MOGS, MORC3, MORN2, MPC1, MPC2, MPG, MPND, MPO, MRE11, MRNIP, MROH1, MROH7, MRPL1, MRPL20, MRPL21,
MRPL23, MRPL28, MRPL30, MRPL38, MRPL4, MRPL44, MRPL53, MRPL57, MRPL58, MRPL9, MRPS10, MRPS15, MRPS18C, MRPS2, MRPS31, MRPS34, MRRF, MSH2, MSH6, MSL2, MTCH2, MTDH, MTF2, MTG1, MTHFD2L,
MTMR6, MTRFR, MTX2, MTX3, MUTYH, MVB12A, MVK, MX2, MXI1, MYADM, MYBBP1A, MYG1, MYH3, MYO19, MYO1F, MYO6, N4BP3, NAA20, NAA25, NAA60, NAGK, NAGLU, NANOS1, NARF, NARS2,
NBEAL1, NBN, NCAPD3, NCBP1, NCBP2, NCBP3, NCEH1, NDE1, NDFIP1, NDUFA11, NDUFA8, NDUFAF3, NDUFAF7, NDUFB3, NDUFC2, NDUFS2, NDUFS7, NDUFV2, NECAP1, NEDD8, NEK2, NEK4, NEK8, NEMP1, NEMP2,
NEU4, NEURL1B, NEURL3, NFAT5, NFATC3, NFKBIE, NFKBIL1, NHERF1, NHLRC4, NIBAN1, NIBAN3, NIPSNAP1, NIPSNAP2, NKPD1, NKTR, NME4, NMNAT3, NMT2, NOCT, NOL10, NOL7, NOL9, NOM1, NOS3, NOTCH2,
NPDC1, NPM3, NPPB, NRM, NSD2, NSL1, NT5C2, NT5DC3, NT5M, NTAN1, NTN5, NUBP1, NUDT1, NUDT5, NUFIP1, NUFIP2, NUP160, NUP205, NUP214, NUP37, NUP50, NUS1, OARD1, OBSCN, ODF2L,
ODF4, OGFOD3, OGG1, OMA1, OPA1, OPLAH, OR4E2, OR6K2, ORAI3, ORMDL1, OSBPL2, OXCT1, P2RX1, P2RX4, P2RX7, P2RY1, P2RY14, PACC1, PAFAH2, PAK1IP1, PALS2, PANK2, PAPLN, PAQR8, PARM1,
PARP4, PARP9, PBRM1, PCDH7, PCDHGC3, PCIF1, PCLAF, PCM1, PCNX4, PCSK7, PDCD7, PDCL3, PDE10A, PDE8A, PDK1, PDPK1, PDSS1, PEAK1, PEG10, PELI1, PER2, PET117, PEX1, PF4, PFDN2,
PGAM1, PGGHG, PGK1, PGP, PHAX, PHC2, PHF12, PHF20, PHLDA3, PHLPP1, PHOSPHO2, PHYH, PI16, PI4K2A, PIBF1, PICALM, PIF1, PIGC, PIGG, PIGL, PIGT, PIH1D2, PIK3C2B, PIK3R2, PIM1,
PIM2, PINX1, PIP5K1C, PITPNA, PITPNB, PKD2L2, PKDCC, PKM, PKN3, PKNOX1, PLA2G2F, PLCB3, PLCL1, PLCL2, PLD2, PLD4, PLEK, PLEKHA1, PLEKHA4, PLPP5, PLPP6, PLSCR2, PMS2, PNKP, PNN,
PNP, POC1B, POFUT3, POGLUT3, POGZ, POLR1A, POLR2E, POLR2F, POLR2H, POLR2J, POLR3B, POMC, POMP, POMT1, POP5, POR, POU4F2, PPA2, PPARD, PPDPF, PPFIBP1, PPIA, PPIB, PPIF, PPIG,
PPM1A, PPM1B, PPP1R10, PPP1R15B, PPP1R18, PPP1R21, PPP1R7, PPP2CB, PPP3CA, PPP3R1, PPP4R1, PPP4R3B, PRAG1, PRAM1, PRCP, PRDX1, PRELID1, PRKAR1A, PRKCH, PRKCQ, PRKDC, PRMT9, PRP4K, PRPF31, PRPF6,
PRRC1, PRRG2, PSAP, PSMA6, PSMB2, PSMD1, PSMD2, PSMD3, PSTK, PTAFR, PTEN, PTGER3, PTGES3L, PTGR2, PTGS1, PTGS2, PTMA, PTPMT1, PTPN21, PTPN22, PTPN7, PTPN9, PTPRN, PURB, PURG,
PUS10, PVT1, PYCR2, PYGO2, PYROXD1, PYROXD2, R3HDM1, RAB11FIP3, RAB17, RAB19, RAB1A, RAB26, RAB27A, RAB29, RAB33B, RAB34, RAB36, RAB40B, RAB5IF, RAB6A, RAB8A, RABEP2, RABGAP1, RABIF, RAD1,
RAD51B, RAMP1, RANBP2, RAP2A, RAP2B, RAPGEF1, RAPGEF6, RASAL1, RASGRP4, RASL11A, RAVER1, RBBP5, RBBP6, RBBP7, RBM10, RBM12B, RBM33, RBP2, RBPJ, RC3H1, RCAN2, RCBTB1, RCBTB2, RCN2, RCN3,
RCOR2, RDH10, RDH14, RDX, RELA, RELT, RESF1, RETREG2, REV3L, RFK, RFX7, RGL2, RGS14, RHBDD3, RHBDL3, RHOC, RHOQ, RHOT1, RHPN2, RIC1, RIN3, RINT1, RIOK2, RIPOR1, RMDN1,
RMI1, RNASE4, RNF125, RNF138, RNF139, RNF14, RNF150, RNF167, RNF43, RNF8, RNPEPL1, RNPS1, RNU11, RNU7-1, ROCK2, RPE, RPL10A, RPL27, RPL28, RPL31, RPL35A, RPL37, RPLP0, RPLP1, RPP25,
RPS18, RPS21, RPS28, RPS29, RPTOR, RRM1, RRM2, RRP9, RSL24D1, RSPH9, RSRC1, RTN4IP1, RUMY1, RUNDC1, RUNX3, RWDD2A, RXRB, S1PR4, SACK1D, SAE1, SAFB, SAR1B, SARAF, SBK1, SCAF8,
SCAI, SCAMP4, SCARNA2, SCCPDH, SDCBP, SDF4, SDHB, SEC23IP, SEH1L, SELENOO, SELENOS, SELENOT, SENP6, SEPTIN2, SEPTIN7, SERTAD1, SESN1, SESN3, SETD1A, SETD2, SF3B5, SFPQ, SFR1, SFT2D1, SFT2D3,
SGF29, SGIP1, SHISA5, SHOC2, SHROOM3, SIGMAR1, SIK3, SIKE1, SIPA1L1, SIRPA, SLC11A1, SLC15A3, SLC16A1, SLC18A1, SLC19A2, SLC1A5, SLC25A24, SLC25A41, SLC25A44, SLC26A11, SLC30A1, SLC30A4, SLC31A2, SLC35B2, SLC35D3,
SLC35F5, SLC35G1, SLC36A2, SLC38A6, SLC39A7, SLC44A4, SLC48A1, SLC52A1, SLC60A1, SLC61A1, SLC68A1, SLC7A6, SLC7A8, SLC8B1, SLC9A1, SLC9D1, SLU7, SMAD7, SMARCA2, SMC1A, SMG1, SMIM15, SMPD4, SMYD4, SNAI1,
SNAP25, SNAP29, SNAPC5, SNCB, SND1, SNHG7, SNN, SNORA16A, SNORA24, SNORD43, SNORD45C, SNORD73B, SNORD87, SNORD89, SNORD93, SNRNP200, SNRPA1, SNRPC, SNTB2, SNX15, SNX17, SNX29, SOCS1, SOCS4, SOD2,
SOS2, SOX4, SOX5, SP9, SPART, SPEG, SPG21, SPHK2, SPI1, SPRED1, SPRING1, SPSB2, SPTA1, SPTAN1, SPTBN4, SRD5A3, SREK1IP1, SRI, SRM, SRP19, SRP9, SRRM2, SRSF1, SRSF10, SRSF3,
SSBP1, SSBP4, SSRP1, ST7, STAG1, STARD3, STARD7, STAT1, STIL, STIMATE, STK16, STK4, STMN1, STN1, STOML1, STRADB, STX16, STX18, STX1A, STX1B, STX4, SUGCT, SUPT3H, SUSD6, SYNJ1,
SYPL1, TACO1, TAF13, TAF15, TAF4B, TANGO6, TAP1, TARS3, TAS1R1, TAS1R3, TBC1D1, TBC1D19, TBC1D22B, TBCC, TBCK, TBL1XR1, TBL2, TBP, TBX3, TCF4, TCP1, TCP11L2, TDG, TEAD3, TEKT2,
TERF1, TESMIN, TEX14, TFDP1, TFDP2, TFEB, TFR2, TGFB1, TGS1, THADA, THAP12, THAP6, THOC1, TIGD5, TIMCC, TIMM29, TIMM8B, TIPARP, TKT, TM2D2, TMBIM4, TMCO1, TMED10, TMED2, TMEM123,
TMEM135, TMEM164, TMEM175, TMEM176A, TMEM185B, TMEM192, TMEM243, TMEM247, TMEM266, TMEM38A, TMEM39A, TMEM43, TMEM64, TMEM70, TMEM80, TMEM88, TMX2, TNFRSF12A, TNFRSF21, TNIK, TNKS2, TNNC1, TOB1, TOMM20, TOP3B,
TOPBP1, TOR1AIP2, TOR2A, TOX4, TP53BP2, TP53INP2, TP53RK, TPD52L2, TPM4, TPP2, TRABD, TRAPPC5, TREM1, TREM2, TREML2, TRIAP1, TRIB1, TRIM11, TRIM16, TRIM17, TRIM24, TRIM26, TRIM32, TRIM35, TRIM7,
TRIM8, TRIP10, TRIP4, TRIP6, TRMT1, TRMT112, TRMT2A, TRMU, TRPV2, TRRAP, TSC2, TSC22D4, TSEN34, TSLIG1, TSLIG3B, TSPAN32, TSPAN4, TSPO, TSPYL4, TSR1, TSSK6, TTC1, TTC21A, TTC36, TTC7A,
TTL, TTLL4, TTYH2, TUBA4A, TUBB3, TUBB4A, TUBB6, TUFM, TUSC1, TUSC3, TUT4, TWNK, TXNDC2, TXNL4A, TXNL4B, TXNRD2, TYROBP, UBE2D3, UBE2F, UBE2G1, UBE2G2, UBE2J2, UBE2K, UBE2N, UBE2Q1,
UBE2R2, UBE2T, UBE3A, UBL7, UBQLN4, UBR3, UCHL5, UNC13A, UNC50, UPF3A, UQCC4, USF1, USO1, USP18, USP30, USP4, USP40, USP49, USPL1, UTP14C, UTP3, UVSSA, VAC14, VAMP1, VAMP4,
VARS1, VAV1, VAV3, VCL, VDAC1, VIM, VPS16, VPS18, VPS36, VPS37A, VPS4A, VPS52, VSTM2L, VTI1A, VTN, VWA1, WAC, WASHC4, WDCP, WDR11, WDR25, WDR36, WDR41, WDR43, WDR47,
WDR5, WDR59, WDR75, WDR76, WDR90, WIF1, WNK4, WNT6, WWOX, XBP1, XKR7, XPO1, XPO5, XRCC5, XRN1, XRN2, XRRA1, XTBD1, YARS1, YIPF4, YOD1, YPEL1, YPEL3, YWHAE, YY1,
ZBED4, ZBTB11, ZBTB12, ZBTB14, ZBTB18, ZBTB21, ZBTB41, ZBTB9, ZC3H12D, ZC3H13, ZC3H15, ZC3H4, ZC3H6, ZC3H7A, ZC3H7B, ZCCHC2, ZCCHC8, ZCWPW1, ZFP1, ZFP28, ZFP3, ZFP36L2, ZFP57, ZGPAT, ZHX2,
ZMAT5, ZMIZ1, ZMYM2, ZMYM6, ZNF12, ZNF148, ZNF174, ZNF180, ZNF202, ZNF267, ZNF274, ZNF280B, ZNF280D, ZNF281, ZNF282, ZNF32, ZNF341, ZNF382, ZNF398, ZNF428, ZNF462, ZNF48, ZNF512B, ZNF519, ZNF592,
ZNF623, ZNF638, ZNF639, ZNF655, ZNF711, ZNF76, ZNF771, ZNF777, ZNF839, ZNF846, ZNHIT2, ZNRF1, ZNRF2, ZSCAN10, ZSCAN21, ZSCAN26, ZWINT, ZYX

Gene set: GFI1B
growth factor independent 1B transcription repressor. This gene encodes a zinc-finger containing transcriptional regulator that is primarily expressed in cells of hematopoietic lineage. The encoded protein complexes with numerous other transcriptional regulatory proteins including GATA-1, runt-related transcription factor 1 and histone deacetylases to control expression of genes involved in the development and maturation of erythrocytes and megakaryocytes. Mutations in this gene are the cause of the autosomal dominant platelet disorder, platelet-type bleeding disorder-17. Alternate splicing results in multiple transcript variants. [provided by RefSeq, Aug 2014] (NCBI Entrez Gene Database, 8328)
Link: http://www.ncbi.nlm.nih.gov/gene/8328
